PMC3412972 F2
Homo sapiens, Enrichr library PFOCR Pathways 2023

Study: PMC3412972
Set type: genes read from a pathway figure of a published paper
Resource: https://pfocr.wikipathways.org/

Genes (39):
- FBP2 (fructose-bisphosphatase 2)
- G6PD (glucose-6-phosphate dehydrogenase)
- ACO2 (aconitase 2)
- PFKM (phosphofructokinase, muscle)
- SUCLG2 (succinate-CoA ligase GDP-forming subunit beta)
- GALK2 (galactokinase 2)
- PKLR (pyruvate kinase L/R)
- GLS2 (glutaminase 2)
- LDHA (lactate dehydrogenase A)
- GALT (galactose-1-phosphate uridylyltransferase)
- FLNB (filamin B)
- SRM (spermidine synthase)
- GALE (UDP-galactose-4-epimerase)
- TKT (transketolase)
- IDH3G (isocitrate dehydrogenase (NAD(+)) 3 non-catalytic subunit gamma)
- G6PDX
- PCK2 (phosphoenolpyruvate carboxykinase 2, mitochondrial)
- ALDOB (aldolase, fructose-bisphosphate B)
- DLST (dihydrolipoamide S-succinyltransferase)
- LDHB (lactate dehydrogenase B)
- PGM2 (phosphoglucomutase 2)
- DLD (dihydrolipoamide dehydrogenase)
- ENO1 (enolase 1)
- FBP1 (fructose-bisphosphatase 1)
- PGD (phosphogluconate dehydrogenase)
- ALDOA (aldolase, fructose-bisphosphate A)
- PFKL (phosphofructokinase, liver type)
- HK3 (hexokinase 3)
- G6PC2 (glucose-6-phosphatase catalytic subunit 2)
- CS (citrate synthase)
- GLS (glutaminase)
- RPIA (ribose 5-phosphate isomerase A)
- RPE (ribulose-5-phosphate-3-epimerase)
- FH (fumarate hydratase)
- ENO1B
- ALDOC (aldolase, fructose-bisphosphate C)
- PFKP (phosphofructokinase, platelet)
- GCK (glucokinase)
- GALM (galactose mutarotase)
